Gene list: HP_ABNORMAL_LARYNX_MORPHOLOGY
Species: Homo sapiens
Database: MSigDB 2026.2.Hs, Human Phenotype Ontology
Description: Abnormal larynx morphology. Any anomaly of the structure of the larynx. []
Exact source: HP:0025423

Members (172):
ADARB1, PTH1R, HLA-DPA1, SERPING1, HSPG2, JMJD1C, NRCAM, LRP12, KRT5, PHIP, SETBP1, ARVCF, REL, HDAC4, KIF22, WDR35, IFT80, DYNC2I1, LMNA, MIR140, SEC24C, CHD7, PKDCC, GALC, FLNB,
ARSL, MGP, NUTM2B-AS1, AFF4, EFL1, FREM2, EXTL3, ASXL3, PCNT, KRT14, MEIS2, BRF1, ASAH1, RPL10, POLR3A, XPNPEP2, GIPC1, EP300, PPM1D, KDM6B, MATR3, GP1BB, LAMA3, CILK1, DTYMK,
EIF4A3, PSAP, KAT6B, SF3B4, TBX3, SNIP1, SMAD2, LTBP4, LAMB3, FBN1, INTU, SPTBN1, TONSL, FGF10, RILPL1, EDN1, DLK1, RAF1, CENPE, SYT1, C2CD3, NOTCH3, MYMX, GMNN, ATP6V1E1,
POLR1A, MID1, PRMT7, COL12A1, DYNC2I2, SCARF2, UBE3B, TBC1D32, CTLA4, SIAH1, DOT1L, FOXE1, FBXW7, RAI1, VPS13B, PTPN22, SOX9, APC, WRN, FLVCR1, MEG3, NOTCH2NLC, KANSL1, RREB1, DYNC2LI1,
GLI3, CTSK, FERMT1, PRTN3, NEK1, RALGAPA1, EPHB4, UFD1, AHDC1, CREBBP, RFX7, HNRNPR, DYNC2H1, KIF7, PRRX1, SATB2, NFIX, ABCD3, COMT, LTBP3, HAAO, KAT6A, SLC26A2, LAMC2, ORC6,
FGFR3, DDRGK1, ZIC3, KDM2B, NIN, PLG, ZNF699, MT-CYB, SMAD4, TMEM63B, KRAS, XPO1, FGFR2, HS3ST6, FLNA, H3-3A, CACNA1C, MYMK, GRIP1, ALPK3, KCNMA1, POR, PUF60, CAPN15, LBR,
HOXD13, MAP3K7, AMER1, HIRA, TM2D3, BCL11A, ZBTB7A, HLA-DPB1, RTL1, HYLS1, IDH1, SOX4, TCTN3, LONP1, ROBO1, FRAS1, H3-3B, ADAMTSL2, UFC1, SEMA3E, LRP4, TBX1
